microRNA set: PPP2R5E
Species: Homo sapiens
Database: miEAA, NPInter mature

microRNAs (50):
- hsa-miR-130a-3p
- hsa-miR-4307
- hsa-miR-218-1-3p
- hsa-miR-216a-3p
- hsa-miR-374b-3p
- hsa-miR-524-3p
- hsa-miR-1208
- hsa-miR-330-3p
- hsa-miR-4295
- hsa-miR-1283
- hsa-miR-4676-3p
- hsa-miR-485-3p
- hsa-miR-369-3p
- hsa-miR-194-5p
- hsa-miR-501-3p
- hsa-miR-335-3p
- hsa-miR-302c-3p
- hsa-miR-762
- hsa-miR-125a-3p
- hsa-miR-3666
- hsa-miR-33a-3p
- hsa-miR-452-3p
- hsa-miR-4458
- hsa-miR-744-3p
- hsa-miR-300
- hsa-miR-184
- hsa-miR-1180-3p
- hsa-miR-493-3p
- hsa-miR-409-3p
- hsa-miR-374a-3p
- hsa-miR-6835-3p
- hsa-miR-191-3p
- hsa-miR-655-3p
- hsa-miR-520d-3p
- hsa-miR-892c-3p
- hsa-miR-454-3p
- hsa-miR-3134
- hsa-miR-301a-3p
- hsa-miR-4500
- hsa-miR-130b-3p
- hsa-miR-6884-5p
- hsa-miR-500a-3p
- hsa-miR-1183
- hsa-miR-103a-2-5p
- hsa-miR-200a-3p
- hsa-miR-374c-5p
- hsa-miR-301b-3p
- hsa-miR-141-3p
- hsa-miR-381-3p
- hsa-miR-7-2-3p
